# one-carbon compound transport

Organism: Homo sapiens
Source: Gene Ontology annotations
Aspect: biological process
Evidence codes: IEA electronic annotation

The directed movement of one-carbon compounds into, out of or within a cell, or between cells, by means of some agent such as a transporter or pore.

Genes annotated directly (1):
- AQP8 (aquaporin 8): involved in, IEA

Further genes annotated to more specific terms (21):
- AQP1 (aquaporin 1 (Colton blood group))
- AQP10 (aquaporin 10)
- AQP3 (aquaporin 3 (Gill blood group))
- AQP5 (aquaporin 5)
- AQP6 (aquaporin 6)
- AQP7 (aquaporin 7)
- AQP7B (aquaporin 7B)
- AQP9 (aquaporin 9)
- HBA1 (hemoglobin subunit alpha 1)
- HBB (hemoglobin subunit beta)
- HBD (hemoglobin subunit delta)
- HBE1 (hemoglobin subunit epsilon 1)
- HBG1 (hemoglobin subunit gamma 1)
- HBG2 (hemoglobin subunit gamma 2)
- HBZ (hemoglobin subunit zeta)
- RHAG (Rh associated glycoprotein)
- RHBG (Rh family B glycoprotein)
- RHCG (Rh family C glycoprotein)
- SLC14A1 (solute carrier family 14 member 1 (Kidd blood group))
- SLC14A2 (solute carrier family 14 member 2)
- UPK3A (uroplakin 3A)

Identifier: GO:0019755
Synonyms: one carbon compound transport
Parent terms: is a transport
Child terms with annotated genes: carbon dioxide transport (13); urea transport (9); methylammonium transport (2)
